Organism: Homo sapiens
Source: Enrichr library Orphanet Augmented 2021
Set type: genes associated with a disease
Resource: http://www.orphadata.org/

Genes (101):
KLRB1, GPR171, PTPRC, CYTH4, GBP5, THEMIS, PTPN22, EVI2A, GBP1, TRBV19, SLAMF6, GNLY, BTN3A1, CASP4, LY9, TRAV4, ITK, GZMB, TRGV10, STK17B, GIMAP5, GPR65, IRF1, DOCK2, ALOX5AP,
ETS1, GZMK, GVINP1, CYLD, SLAMF1, EVI2B, SLAMF7, PSMB9, APOBEC3G, CTLA4, TRAV14DV4, DDX60L, CD3E, CD5, GIMAP2, CD48, CLEC2B, TNFSF8, CD2, CARD16, TRAV17, GIMAP1, TRBC1, TRAC, TRAT1,
FCRL6, CD3D, GZMH, TRBV2, IL12RB1, TAGAP, FLT3LG, CASP1, GLIPR1, CCR5, CCR4, APOL3, TRAF3IP3, CD6, CCL5, GBP2, P2RY10, IL24, SP100, GPR183, GMFG, SP140, SP110, SH2D1A, UBASH3A,
CD28, GZMA, CD96, SAMD9L, SELPLG, CD3G, FYB1, IL7R, SRGN, NLRC5, GIMAP7, CYTIP, LPXN, SIRPG, LAT, PYHIN1, CST7, CTSW, FCMR, MEI1, CD40LG, ICOS, CCR7, B2M, CTSS,
TMEM71

Set: T-B+ severe combined immunodeficiency due to IL-7Ralpha deficiency ORPHA:169154
